Organism: Homo sapiens
Source: ChIP-Atlas target genes
Method: ChIP-seq peaks within 1 kb of the transcription start site, averaged over public experiments; at most 1,000 genes are listed

Genes ranked by mean peak score (1000):
NPAS4, MTRNR2L2, IQSEC3, XKR7, MTRNR2L8, HTR5A, CELSR3, RAB37, GLRA1, RANBP3, L1CAM, CPLX2, BARHL1, SNAP25, CHGB, HPCA, KATNA1, LHFPL5, MAPK8IP2, SLC39A3, VGF, SCRT1, KDM3A, IRF9, TMEM181,
EPHA10, GDAP1L1, SLC7A6OS, PTPRN, PRMT7, NPPB, NRSN1, MMP24, PTPRS, RABGGTA, LEMD3, CDIP1, IPO4, CHRNB2, KCNH6, RGPD2, RGPD1, CENPA, SST, WDR74, SRRM3, SVOP, SCGN, RNF130, UNC80,
CYB5R4, STMN3, SEZ6, OGDHL, KCNK12, TINF2, SCAMP5, GPR6, CCDC92B, CDK5RAP1, H4C12, ANK1, NEURL2, CTSA, TOMM34, PLEKHM3, NTSR2, GRM1, AATF, RBM28, USP14, PCNA, GCFC2, SMG8, SEZ6L2,
ASPHD1, KANSL3, POLR2J3, PIK3R3, NRL, PMVK, NDUFAF5, ESF1, MARCHF4, TMEM101, STX16, SLC12A5, SGTA, ANKRD36C, PSMD3, OXA1L, STK25, POLR3E, HEMK2, SNRPB2, ARL6IP1, SLC25A10, PDE4C, TMEM186, PMM2,
VWC2L, CMTR2, CRH, TBC1D13, MST1, SRP19, HBQ1, NME1-NME2, NME1, SF3A2, PLEKHJ1, MRPS23, GTF3C3, CCDC107, RBSN, WDR36, KCNH4, ANAPC11, ALYREF, AARS2, CBFA2T2, STAT1, MOB4, RFC1, FITM2,
DNAJC6, SLC25A21, UBE2Q1, SCAND1, STAT3, CHRM4, SCFD1, C19orf53, ACAD9, RPL27, G6PC3, IFT38, ANKRD36, PIP4P1, IKZF3, WTAP, SOD2, TRAPPC6B, TNRC6B, MFF, BAIAP2, FRA10AC1, IDH3B, TACO1, PMS2,
AIMP2, DTD2, THUMPD3, EIF4A1, VPS29, RAD9B, GPR158, MRPL38, DDX19A, TIGD1, GJA10, EIF4E2, SPOP, NOL11, E2F6, SPAG4, LOC112694756, RUNDC3A, RAB5IF, PUM2, DCAF11, TPD52L2, SEC14L1, NDUFAF1, HES3,
EAPP, MRPL45, SNRPB, ACTR3, DHRS4, CRLS1, RPL10A, NSUN5, MYH7B, LUC7L, GSS, H4C15, H4C14, SF3A3, PET117, KAT14, ALKBH2, SRP68, SLC45A4, HS3ST2, HEATR5A, EXOSC6, CNPY3, UBA52, DSTYK,
AKAP11, RPS7, AIP, SEC23A, NUS1, UQCC1, SNRPC, NCBP3, ABCC6, POLR2C, ZNF84, RPL38, CA5A, TSFM, CWC25, SACK1D, B3GAT3, FMNL3, OPLAH, GINS1, KAT5, GOSR1, PTP4A2, MDP1, ZCCHC3,
TRA2B, PALB2, NUP107, G2E3, DCTN5, EVI5, DBI, C2orf76, PRMT5, MED23, EIF2B3, SLC30A6, PRRG2, NOSIP, GHDC, USPL1, RPS6, HMGB1, NOB1, H4C4, BSDC1, COPS6, MTIF2, ATIC, UTP11,
PHF1, ODC1, UBOX5, PPM1D, FASTKD5, EIF3G, AP3S2, S100A8, GORASP2, VPS25, PRPF6, PEX3, MRPL44, ADAT2, USP37, RPS3, CNOT9, ALDOC, CTNNBL1, PDCD2L, FASTKD1, TEX14, RAD51C, LOC110384692, CDCA7,
C4B_2, C4B, C4A, TTPAL, SRP54, SCRT2, NME6, TNFRSF10D, POLE4, DHDDS, TATDN3, OPA1, NSL1, DPY19L4, ZC3H6, ZBTB45, TTI2, TOR1A, NUF2, NIP7, COG8, THEM4, ZFPM1, DHX8, PLK1,
NGDN, TBL3, PNPO, RPL23, KIFC1, INO80B, VTA1, VMP1, PTRH2, NMBR, LDHA, GPSM3, GAGE2C, GAGE2B, GAGE2A, WFDC3, SPRYD4, DNTTIP1, AAR2, SMIM26, NAA20, FUS, CTNNB1, RMND1, NID1,
CUTA, DCPH1, THUMPD1, DYNLT4, MLLT1, CFDP1, BTBD19, PINK1, NDUFAB1, GOSR2, CSTF1, AURKA, ACBD4, CCNC, AP5S1, SIRT4, RRP1B, HSF2BP, H4C3, TMEM230, SMARCD2, MDC1, LAMP1, FAM149B1, ECD,
RPL31, NCOA3, HSPE1-MOB4, HSPE1, HSPD1, HEXIM1, VPS16, VARS2, PPP6R1, PCED1A, KCNB1, ID1, FANCL, CERS6, CEP120, TOR4A, SMPD3, SAYSD1, PSMA6, NAGA, MTERF1, SUPT5H, NOL7, GID8, DIDO1,
CHD8, TRMT2A, TIMM22, RBM34, RANBP1, PDPR, DCLRE1C, CCDC174, POR, NDUFS7, HDAC2, FAM177A1, UBE3C, SLC35E2A, PRKDC, MCM4, KNL1, ZNF142, VPS52, UCKL1, UCHL3, RPS18, MARCHF7, COMMD6, BCS1L,
UBFD1, RAD9A, NOLC1, MTRES1, EARS2, STRADA, NPRL2, EFTUD2, DUS2, DNTTIP2, DDX28, CYB561D2, DNAAF19, YIPF2, TIMM29, SMG1, R3HCC1, CCNT1, ASNSD1, ASDURF, APMAP, AHCY, SECISBP2L, HBS1L, GEMIN2,
GATAD2A, TRIP4, TM9SF4, TK1, THOC5, TEFM, SCAF11, LDAH, CDIPT, PDAP1, IPO13, BUD31, BFAR, TNFRSF21, TMEM242, SLC36A1, SEC24A, PPIL3, PEDS1-UBE2V1, PEDS1, NIF3L1, KRI1, EXOC6B, ABT1, UBAP2L,
LTAP1, TFPT, PRPF31, NFKBIA, USP36, SCAPER, PSMF1, NABP1, KAT7, SLX9, ABHD16A, ZNF292, ZNF219, THAP7, SULT1A4, SULT1A3, SF3B6, PRDX1, NFATC3, FAM228B, ESYT3, TSPAN10, SOS1, SLX1B, SLX1A,
NPLOC4, BRMS1L, BOLA2B, BOLA2-SMG1P6, BOLA2, ZNF44, PA2G4, NUBP1, INTS5, EZH1, COX7A2, ABCF1, YTHDF1, TAB1, PARL, NUP153, KDM1A, WDR48, UBR2, STAU1, SCN11A, PGBD5, DDX27, CETN3, WDR33,
TRPC4AP, THAP5, SCAP, RTF2, PRADC1, PDP2, PABPN1, LRRC59, DNAJB9, CNPPD1, CHGA, CCT7, SPAG16, SLC44A1, RBL1, METTL3, ANP32E, POLR1H, POC1A, MIA2, EPRS1, DIP2A, GMCL1, EIF4A3, COMMD4,
TMEM208, SNRPG, NBPF1, FBXL9P, COASY, WBP2, TTI1, TRNAU1AP, TRIM74, RPRD1B, PTCD2, MRPS27, DUSP11, ZNF343, SURF6, POLR3D, MC1R, LONP1, EIF2D, CATSPERD, TRAK2, TMEM106B, TDP2, STRADB, SPATC1L,
NMS, EIF3C, CLCN7, CCDC86, CCAR2, ACOT13, PSMD12, PKLR, KPNB1, ATP5F1B, AQR, TAOK2, SLC25A13, PPP1R3C, NAGK, METTL9, AURKAIP1, ZNF473, VRK3, NECAP2, HAL, FANCD2, CCDC59, TCFL5, TAF5,
RPL37A, NOL10, MRPL58, MRM3, GLOD4, SLC35B1, EMC9, CSE1L, ALDOA, ZSWIM7, TTC19, RSL1D1, ESCO1, EIF3CL, CSTPP1, TUFM, TMEM216, SH2B1, RSRP1, RETSAT, PRORP, PPP2R3C, MANBAL, CDKAL1, TUBA1B,
MTHFD2, MTHFD1, MRPS5, MRPS16, MMADHC, MAPK14, ERCC6, ADAT1, SLC24A1, INTS14, DRG2, ADRM1, ABHD12, PSMC4, PRPF3, TMEM14A, RPGRIP1L, RAP1GAP, RABL2B, PSMB5, FTO, ZNF778, RPL29, RPL12, MAP2K7,
LRSAM1, ACY1, NPDC1, ATXN1L, INO80C, XRCC5, PTK6, FAN1, VPS33A, RPS21, OSGEP, HINT3, GOLT1A, APEX1, ZNFX1, USP4, SMC3, RPS15, MZT1, MRPS33, GFM1, BORA, TTC6, TSNAX, RAF1,
KLF11, FOXA1, DEF6, AKR1A1, ADPRS, ZNF554, VCPKMT, SRSF6, SRSF11, SRFBP1, NUP35, LGALS3BP, GGCX, CLK1, ZFPL1, RBM18, NHSL1, MRRF, E2F3, CDCA5, SLC33A1, PRKRA, PJVK, NUDT13, MYBBP1A,
MTF2, MRPL53, ZNF843, WDR11, TEX10, PTPN4, LTBR, IMPDH2, CPPED1, ANGEL1, XPO5, POLH, EIF2S2, AHCTF1, ZCCHC9, SDR39U1, PPP4R3B, DHRS4L2, DDX46, CNTRL, C5, RPL35, PTDSS1, PGP, MTERF3,
MRPS10, KRT18, DHX33, ARPC5L, TVP23B, TSR1, SPHK2, SGSM2, RPL18, REXO5, PTCD1, PPP1R11, NOP9, MAP3K14, KPNA5, ERI2, EDEM2, EDC4, DHRS1, CPSF4, ZNF846, SF3B5, SF3B1, SCAMP3, PRKCSH,
CDC5L, ODAD3, ATP5MF-PTCD1, ATP5MF, WASHC4, TM9SF1, STAM2, KIF22, GSTA4, DDX59, COA3, CNTD1, TSLIG1, UTP3, UBE2Z, TPH2, STK4, SLC37A4, SLC25A36, RBBP4, MKNK1, CTDP1, CCDC88A, RIPK1, PGRMC2,
OSBPL8, MRPL27, HIRIP3, EME1, CAVIN1, ZNF629, ZNF165, WASHC5, TBCD, RPL24, RMI2, NSMCE2, MRPL52, HIKESHI, F11R, COPS7A, C6orf89, C18orf21, RPL13, PSMD9, NSG2, MAVS, ILF3, HPD, HM13,
DNAJC22, WIPF2, SNX17, PSMD7, OSBPL6, LOC100289561, GRM2, FAM110A, EIF2B4, CUL9, CCDC150, ATP5MJ, UGGT1, TRMT10C, TRIM37, SNRNP200, RPL37, OVCA2, NKIRAS1, LUC7L3, GOPC, ZNF747, ZFAND2B, PRKAG1, LATS1,
KDM8, ITPR1, FAM237A, DBP, CLEC16A, ADISSP, ATAD2B, TUBD1, TTC5, TCAIM, RPS6KB1, MZT2A, M6PR, KLRG1, EFCAB13, WDR4, TOMM6, TM7SF3, RRP9, PARP3, NANP, SLC60A2, GPN1, CCDC121, SRSF10,
SOWAHC, SLC3A2, SEPTIN10, RAMAC, EMC8, COX4I1, AMZ2, TMA16, NUP205, MITD1, ZFYVE27, USP17L5, USP17L30, USP17L29, USP17L28, USP17L27, USP17L26, USP17L25, USP17L24, SPTY2D1, POLDIP3, PKP4, PDIA5, ZNF425, ZNF398,
ZNF184, POLG, NCOA7, LUC7L2, HUS1, FMC1-LUC7L2, FANCA, DNAJC9, CYBA, BMS1, ATR, ZNF205, PKN2, NUP62, IL4I1, HOMEZ, DDX56, DDX1, DBF4B, ATF5, ZC3H15, SIRT1, PANK3, MRPL40, HIRA,
DDX18, ZNF26, TRIM28, SRSF2, SNF8, RCCD1, RAB3GAP2, MFSD11, APOM, ANKAR, ZNF786, UNC50, SLX4IP, RBM45, RARS1, PNN, PIKFYVE, KLHL12, KCTD2, ERCC1, COA5, CDK4, ATP5PD, ZNF337, TBCB,
SDCBP, POLR2I, PDCL3, DIP2C-AS1, ADAM17, ZNF2, TMCO6, WHR1, RABGEF1, OXSM, NUP85, NGLY1, DXO, ARMH3, ABCB6, VPS72, TPRKB, TPRA1, THUMPD2, SRSF1, MOGAT3, MCM2, LONP2, HEBP2, ABCC11,
ZNF335, TAF1B, TAF12, SLC25A51, NOMO2, ICAM1, UTP6, TIMMDC1, SPATA33, SEC23B, PRPF38A, P4HA1, ORC1, LRP10, HECTD1, GZF1, FAM120B, DIMT1, ANO10, ABHD5, MYPOP, MKRN1, GRPEL2, DDRGK1, ZNF133,
TUBG1, RETREG3, NCBP2AS2, NCBP2, CYP20A1, YJU2B, CASP10, RPTOR, RINT1, RAD54L2, KCTD13, HASPIN, FBXW9, DYRK3, COG3, TM4SF5, SLC39A13, RPL22, OSGEPL1, MBIP, GADD45B, DNAH14, CD68, TXNDC11, TRMT6,
TFRC, SGK1, RAB11A, PIGU, MCM8, DNAJA2, CKAP5, CACTIN, ABCC10, TATDN1, PREPL, NDUFB9, GSPT1, FMC1, TSLIG3A, CAMKMT, ANKRD46, ADSL, SELENOI, RSPH3, RPS8, RPS10-NUDT3, RPS10, PRR3, POLR3B

Factor: SLC30A9 (solute carrier family 30 member 9)
